# GOMF_MRNA_5_UTR_BINDING

Organism: Mus musculus
Source: MSigDB 2026.2.Mm, GO molecular function

mRNA 5'-UTR binding

Members (29):
- Myh10 (myosin, heavy polypeptide 10, non-muscle)
- Syncrip (synaptotagmin binding, cytoplasmic RNA interacting protein)
- Rps14 (ribosomal protein S14)
- Shmt1 (serine hydroxymethyltransferase 1 (soluble))
- Ddx3x (DEAD box helicase 3, X-linked)
- Fmr1 (fragile X messenger ribonucleoprotein 1)
- Rara (retinoic acid receptor, alpha)
- Gnl3 (guanine nucleotide binding protein nucleolar 3)
- Rngtt (RNA guanylyltransferase and 5'-phosphatase)
- Igf2bp3 (insulin-like growth factor 2 mRNA binding protein 3)
- Prrc2a (proline-rich coiled-coil 2A)
- Cct5 (chaperonin containing TCP1 subunit 5)
- Ncl
- Igf2bp2 (insulin-like growth factor 2 mRNA binding protein 2)
- Prrc2b (proline-rich coiled-coil 2B)
- Rpl5 (ribosomal protein L5)
- Rpl26 (ribosomal protein L26)
- Rps7 (ribosomal protein S7)
- Rpl41 (ribosomal protein L41)
- Celf1 (CUGBP, Elav-like family member 1)
- Rps3a1 (ribosomal protein S3A1)
- Rsl1d1 (ribosomal L1 domain containing 1)
- Rps13 (ribosomal protein S13)
- Dhx36 (DEAH-box helicase 36)
- Larp1 (La ribonucleoprotein 1, translational regulator)
- Aco1 (aconitase 1)
- Igf2bp1 (insulin-like growth factor 2 mRNA binding protein 1)
- Larp6 (La ribonucleoprotein 6, translational regulator)
- Utp23 (UTP23 small subunit processome component)

Exact source: GO:0048027
